Organism: Xenopus laevis
Source: Alliance of Genome Resources disease annotations
Evidence codes: IEA electronic annotation

Associated genes (2):
- col7a1.L (collagen type VII alpha 1 chain L homeolog): implicated via orthology, IEA based on COL7A1 (Hsa)
- col7a1.S (collagen type VII alpha 1 chain S homeolog): implicated via orthology, IEA based on COL7A1 (Hsa)

Disease: pretibial dystrophic epidermolysis bullosa
An epidermolysis bullosa dystrophica that is characterized by recurrent blistering and scarring, mainly in the pretibial area and that has material basis in heterozygous or compound heterozygous mutation in the type VII collagen gene (COL7A1) on chromosome 3p21. The lesions often show lichenoid features. Pretibial epidermolysis bullosa is allelic to autosomal dominant and recessive dystrophic epidermolysis bullosa.
Identifier: DOID:0080988
Synonyms: Epidermolysis Bullosa Dystrophica, Pretibial; pretibial DEB; Pretibial Epidermolysis Bullosa
Parent terms: is a epidermolysis bullosa dystrophica
